Organism: Homo sapiens
Source: ChEA3 tissue library, colon
Content: genes co-expressed with the factor in samples of this tissue

Co-expressed genes (300):
OR1X1P, YTHDF1P1, RP11-402G3.6, MTCO3P20, GAPDHP57, OR5F1, ADAM3B, AC073387.2, GTF3AP1, MRE11P1, KRT25, RP11-179G8.1, AC009474.1, MTND6P13, RNF19BPX, TOMM20P3, GKN3P, RP11-613G13.1, RP11-78E6.1, RP11-1E11.1, FAUP2, HYAL6P, TVP23CP1, CTB-95D12.1, RANP5,
KRTAP5-7, RP11-335M9.1, RP3-474G15.1, RP4-792G4.3, OR4A6P, RP11-457P14.6, AC073109.2, RP13-362E11.3, YME1L1P1, OR2U1P, CTC-457E21.4, PRAMEF14, OR7E18P, RPSAP23, WNT8A, FRG2MP, SPMIP7, MTND6P7, CTD-3233P19.8, ACCSL, CLNS1AP1, CXADRP2, DEFB108B, FCF1P6, RP11-20I20.1,
DEFB107A, ACTR6P1, RP11-167P22.5, RP11-204M4.1, RP11-405F3.2, RPL7AP69, SOD1P1, RP1-69E11.3, RP1-140K8.3, ETF1P3, GS1-54N10.1, AC011242.5, RP11-419M24.1, EDDM3A, OR4A12P, RP11-215I16.1, RP11-395N6.4, VN1R64P, SAMD7, RPL38P1, ELMO2P1, RPL17P35, IFNWP5, RP11-360A9.3, IFNW1,
DCAF4L2, RP4-725K1.1, SDAD1P3, GJE1, RPL17P40, MTND5P30, UBTFL5, RP11-295P9.2, RP11-580P21.1, RP11-1072C15.7, NENFP2, HMGB1P25, RP11-753B7.2, RAB28P2, RP11-235D19.4, RP11-16P20.2, CTD-2299I21.1, TNR, LDHBP3, DEFB108E, LINC02914, RP11-629O19.1, RP5-1049G16.4, TRIM53AP, CTD-2623H2.7,
CCNHP1, GLYATL1B, RP11-56P9.11, RP11-561O4.1, PSG6, OR4C5, OR5AN2P, TSHB, CXXC1P1, RP11-626I20.2, ATF4P1, ATF4P2, FAM90A28P, MBD3L4, BNIP3P30, PIEZO1P2, RP11-967K21.2, CTD-2045M21.1, MTND2P15, RP4-728D4.3, RP11-286H14.2, ZNF735, RP11-140C5.3, DYDC2, RP11-556O9.4,
CH17-13I23.1, BPIFA4P, RP11-776K3.1, IFIT6P, PRAMEF10, AL662852.1, AL929561.1, BX248413.1, CR388407.1, CR547123.1, CR933783.1, RP11-571E6.4, CTC-303L1.1, RNF10P1, RP11-678L1.1, PMCHL2, RP4-560B9.6, RPL23AP80, C10orf67, NIFKP1, OR13C2, RP11-162I7.2, TRAV7, HSD3BP2, AC009091.1,
CCDC190, CT62, CD200R1L, UBE2V1P2, RP11-218D6.3, OR3A2, NEK4P3, VENTXP7, AC062016.2, DUXA, RP1, RP3-419C19.3, CTD-2183H9.3, RP11-28O3.1, AL022344.2, RP11-200A13.3, C1orf87, TVP23BP1, FRG2FP, ENTHD1, AC009313.2, OR4A16, RP11-9G10.1, AC145141.1, RPSAP73,
RPL21P43, C10orf120, RP11-481N16.1, ADAM7, NDUFA5P1, CTD-2613O8.1, EIF3EP2, PSMB7P1, POU5F1P7, CTC-559E9.13, C22orf31, AP000936.5, CHCHD2P5, RP11-163O19.11, RP11-429P3.2, RPL31P54, RPSAP22, BCRP9, TMEM202, RP1-274L7.3, NXT1P1, KLF4P1, OR9I3P, EEF1A1P40, KRT223P,
RP11-30P6.1, TDRD15, RP11-109G23.1, DUTP8, RP11-166J22.1, TRPM3, RP11-163G10.4, GCSHP2, CUL1P1, FAT1P1, FAM186A, GRPEL2P1, GEMIN2P2, BUD31P1, FAM187B, CTD-2119L1.1, RP11-317G22.2, RP11-1059L18.1, SPATA31A1, OR2G3, COX5BP8, RP11-737F10.1, ICE2P1, RPSAP64, HIGD1AP2,
RP5-1092L12.2, OR4C48P, OR8J1, COPS8P3, RP11-15D14.2, RP11-14J7.7, GSG1L2, MTND2P26, RP11-44N17.2, OOSP1P2, VRTN, RP11-185O21.1, PRAMEF6, MTND6P9, NF1P2, GBP6, RP11-428I12.1, RP11-18O15.1, FTLP18, RP11-326A19.2, SLC20A1P2, SLC5A4P1, IFNA6, RP1-72A23.1, SPINT5P,
RPSAP35, RP1-154J13.2, OR2B3, CTC-280C13.1, OR10AK1P, CTC-311G1.2, OR8B5P, OR5T1, PABPC1P9, MTND3P10, OR6R1P, OR8H2, RP11-313I2.7, RP3-378P9.2, MTND1P26, TAS2R16, BMPR1B, RPS12P10, SPZ1, RP11-542E6.3, CYCSP26, GMCL2, DEFB106B, SIGLEC31P, MTND1P2,
MRPS21P6, AC023128.2, CNN2P2, OR5G1P, RP11-360K13.2, RP11-744J10.2, OR1J1, AC010468.3, OR2U2P, NLRP5, TRIAP1P1, AC027612.3, OR5H7P, RP11-357G3.2, AC000077.2, RP11-203I16.7, AC008746.10, RP11-139G7.1, CXorf66, NARS1P2, KRTAP13-1, NANOGNBP2, ALOX15P2, MTND4P8, MRPS17P3

Transcription factor: NANOGP8 (Nanog homeobox retrogene P8)
